Organism: Mus musculus
Source: Alliance of Genome Resources disease annotations
Evidence codes: IEA electronic annotation

Associated genes (1):
- Cd8a (CD8 subunit alpha): implicated via orthology, IEA based on CD8A (Hsa)

Disease: immunodeficiency 116
A T cell deficiency that is characterized by the onset of recurrent upper and lower respiratory tract infections in infancy or early childhood and that has material basis in homozygous mutation in the CD8-alpha gene on chromosome 2p12.
Identifier: DOID:0061082
Synonyms: CD8A-RELATED CONDITION; CD8 Deficiency, Familial
Parent terms: is a autosomal recessive disease; is a T cell deficiency
